# BARHL1 (BarH like homeobox 1)

Organism: Homo sapiens
Source: ChEA3 tissue library, retina
Content: genes co-expressed with the factor in samples of this tissue

Co-expressed genes (300):
CD70, C19orf33, ANXA2R, LY6K, TEKTIP1, HOXC9, TNFSF9, HOXC10, HTATIP2, CITED4, MFSD12, RP11-144G6.13, NSUN2, IGFL1P1, CAPG, ACP4, HOXC13, TMPRSS9, CEP72, CTD-2522E6.4, IL27RA, FGL1, HOXA6, SLC35G6, H2AC19,
AC012314.19, SFTPA1, MYC, AL022578.1, SFTPA2, HOXB7, GJB3, P2RX5, RP11-343C2.10, TSR1, RP11-810P12.1, PSORS1C2, HMGN1P2, MTG2, PDCD6, RP11-470B22.1, FP325331.1, RPL8, PKP3, HOXD9, TFRC, RP11-712L6.8, H2BC12, HOXA10, OTULIN,
NOTUM, TRAF2, AC087762.1, ECEL1P3, CTC-479C5.11, ASIP, OSBPL5, NPR1, U51561.1, MISP, LONRF3, FDPSP7, MRPS35P3, FERMT1, ART1, ABCC3, GNL3L, GPRC5D, GOLPH3, RP11-736N17.9, TLX3, TNFRSF10A, RP11-1021N1.1, RPL36AP33, SNX18P2,
BRD9, POU5F1P5, PRTN3, MOCOS, PRR23A, AL589743.1, RP11-270F18.2, HOXA10-HOXA9, H2AC12, PSCA, NKX2-3, H4C9, ZFHX3, AKAP8P1, RP1-169K13.3, ALPP, CPS1, RP3-406C18.1, C11orf86, H3C15, H3C14, IMPA2, PCBP2P1, PAGE1, HOXA11,
RP1-85D24.1, COLGALT1, RPS6KA1, ALPI, CT83, MAGEB2, LBX2, HOXA13, ICE1, ALPG, RAP2CP1, CTD-2036J7.1, PRSS21, CARD10, MAGEA3, S100P, HSD17B10, EPGN, HOXC11, ARHGEF16, CYBA, RP11-748H22.1, AL356585.1, AL356585.2, RP11-763B22.3,
PCSK9, H2BC7, CDSN, BRIX1, H3C4, PTGES, RPL31P58, CTC-295J13.3, RP11-599B13.9, MAGEB6, H3C13, RP11-145E5.5, MTND3P1, LAMB3, GCNT7, RPS24P17, HOXA7, TARS1, EBP, SLC12A3, ENO1P3, RP13-672B3.5, LA16C-60H5.7, AC092570.1, MRPL36,
PPARG, FOXN1, MAGEA6, PIM3, HOXB2, RP11-122C5.2, LRFN4, MYO19, MID1IP1, ASLP1, ARHGAP45, BCAR3, DUSP9, CGAS, SPINK6, MCRIP2P1, VWDE, DNAJC21, IGHV1OR15-4, RP11-361C13.1, AK3P5, NUP155, CIMAP1B, BST2, METTL21AP1,
DDIT4, RP11-775A1.2, EREG, PROB1, RGS17P1, GDA, RP11-155N3.4, TRIM7, RP13-766D20.1, NPY4R2, EIF3FP1, TPT1P12, POU2AF2, H3C10, SAMD11P1, CCN5, KLHDC4, RP11-686G8.1, WNT7B, RP11-295B17.6, RP11-411G7.2, PKN3, RP11-629O1.3, RP11-1029M24.4, VTI1BP4,
C20orf144, MSLNL, SLC38A2, RPS3P2, ARRDC2, PGAM1P7, LRP5L, GART, PGAM1P11, BP-2171C21.5, PPAN, RP11-313M3.1, RP11-3K24.2, SEC13P1, RP11-471M2.4, HOXA9, ANXA8, ENPP7, PITX1, HOXB6, SFN, ALS2CL, RP1-93L7.4, RP11-589M2.1, HOXD8,
CARMIL1, RP11-496I2.5, CYCSP24, PNKDP1, FLNB, RP11-75A9.3, CFD, RP3-391O22.3, H4C11, RNF223, EPPK1, RPL18P13, RP11-49I11.2, COL7A1, RRM1, SSU72L4, H4C14, MAGEA9, WDR70, RP11-697H9.5, KCNK15, TSSK5P, LY6E, RHOG, SH3GL1P2,
HNRNPF, RP11-762N20.1, SLC16A5, AC016577.1, RP11-384A12.1, SSU72P6, RP11-635N19.2, MOB3C, ASS1P1, BOP1, PZP, MCM2, RP11-864G5.8, ZNF354B, HOXC5, ABCC2, EIF1P4, CCNJP2, POLR1E, SAPCD2P3, HSPE1P26, OR6L2P, WDR45, AC006130.4, RNY4P13,
CDT1, CH17-38B12.4, CD24P2, TP53TG5, PRDM15, SYT12, OR7A19P, H2BC15, CTPS1, NPNT, PRAC2, ZNF622, SLC25A24P1, RP11-20L24.1, MARK2P17, MYPN, VSIG10, JUP, CTD-2165H16.3, ABCF1, CH507-9B2.2, PLP2, HOXD11, PRKAA1, UCK2
